Organism: Mus musculus
Source: miEAA, GO Annotations indirect mature

microRNAs (19):
- mmu-miR-223-3p
- mmu-miR-706
- mmu-miR-340-5p
- mmu-miR-10b-5p
- mmu-miR-3103-3p
- mmu-miR-292a-5p
- mmu-miR-3089-5p
- mmu-miR-7b-5p
- mmu-miR-186-5p
- mmu-miR-3082-5p
- mmu-miR-290a-5p
- mmu-miR-1195
- mmu-miR-3065-5p
- mmu-miR-804
- mmu-miR-467f
- mmu-miR-10a-5p
- mmu-miR-665-3p
- mmu-miR-669m-3p
- mmu-miR-339-5p

microRNA set: positive regulation of PERK-mediated unfolded protein response (GO:1903899)
